3b,7b,12a-Trihydroxy-5b-cholanoic acid
Homo sapiens, Harmonizome dataset HMDB Metabolites of Enzymes

Link: http://www.hmdb.ca/metabolites/HMDB00395
Set type: metabolite
Association: protein-metabolite associations by manual literature curation
Measurement: association by literature curation

Genes (9):
ABCB11 ABCC3 FABP6 SLC10A1 SLC10A2 SLCO1A2 SLCO1B1 SLCO1B3 SLCO4A1
